Organism: Mus musculus
Source: MSigDB 2026.2.Mm, GO biological process

Members (8):
Slc16a9 Slc22a1 Slc22a16 Slc22a21 Slc22a4 Slc22a5 Slc25a20 Slc6a14

Gene list: GOBP_CARNITINE_TRANSMEMBRANE_TRANSPORT
carnitine transmembrane transport
Exact source: GO:1902603
